# Additional findings_Paediatric (part 4 of 4)

Organism: Homo sapiens
Source: PanelApp Australia gene panels (green: diagnostic grade; amber: borderline; red: low evidence)

This panel is for use by the Acute Care Genomics flagship, Additional Findings sub-study. It is based on the newborn screening list devised by the BabySeq project (PMID: 28079900): Category A genes have been annotated Green: high penetrance childhood onset disorders, definitive evidence for gene-disease association Category B genes have been annotated Amber: moderate penetrance/evidence, but actionable in childhood Category C genes have been annotated Red: limited gene-disease association. These genes are not analysed. The panel also incorporates the Paediatric Additional Findings Treatable and Untreatable panels developed by Melbourne Genomic Health Alliance for the BabyBeyond project (PMID: 31974413), and the panel used by the NC Nexus study (PMID:30851990).

Genes on the panel, continued:
- PTPRC: green, (biallelic; Severe combined immunodeficiency, T cell-negative, B-cell/natural killer-cell positive MIM# 608971)
- PTS: green, (biallelic; Hyperphenylalaninemia, BH4-deficient, A)
- PYGL: green, (biallelic; Glycogen storage disease VI)
- PYGM: green, (biallelic; McCardle disease MIM# 608455)
- QDPR: green, (biallelic; Dihydropteridine reductase deficiency)
- RAB10: red, (monoallelic; Congenital heart disease)
- RAB23: green, (biallelic; Carpenter syndrome)
- RAB27A: green, (biallelic; Griscelli syndrome)
- RAB3GAP1: green, (biallelic; Warburg micro syndrome)
- RAB3GAP2: green, (biallelic; Warburg micro syndrome 2, MIM# 614225) PMID:23420520 PMID:20967465
- RAB7A: green, (monoallelic; Charcot-Marie-Tooth disease)
- RAD51B: red, (monoallelic; Breast and/or ovarian cancer)
- RAF1 (Raf-1 proto-oncogene, serine/threonine kinase): green, (monoallelic; Noonan syndrome)
- RAG1: green, (biallelic; Omenn syndrome)
- RAG2: green, (biallelic; Omenn syndrome)
- RAI1: green, (monoallelic; Potocki-Lupski syndrome; Smith-Magenis syndrome)
- RANGRF: red, (monoallelic; Brugada syndrome)
- RAPSN: green, (biallelic; Congenital myasthenic syndrome)
- RASA1: green, (monoallelic; Capillary malformation-arteriovenous malformation)
- RB1: green, (monoallelic; Retinoblastoma)
- RBM20: amber, (monoallelic; Cardiomyopathy, dilated, 1DD)
- RBM8A: green, (biallelic; Thrombocytopaenia-absent radius syndrome)
- RDX: green, (biallelic; Deafness, autosomal recessive 24, MIM# 611022) PMID:17226784 PMID:19215054
- RECQL4: green, (biallelic; Baller-Gerold syndrome; Rothmund-Thomson syndrome)
- RELN: red, (biallelic; Lissencephaly syndrome)
- REN: green, (biallelic; Renal tubular dysgenesis)
- RET: green, (monoallelic; Multiple endocrine neoplasia IIA; Multiple endocrine neoplasia IIB)
- RETREG1: green, (biallelic; Neuropathy, hereditary sensory and autonomic, type IIB, MIM# 613115; MONDO:0013142) PMID:19838196 PMID:24327336
- RFX6: red, (biallelic; Diabetes, neonatal, with intestinal atresia)
- RHAG: red, (biallelic; Rh-deficiency syndrome)
- RMRP: green, (biallelic; Cartilage-hair hypoplasia)
- RNASEH2A: green, (biallelic; Aicardi-Goutieres syndrome)
- RNASEH2B: green, (biallelic; Aicardi-Goutieres syndrome)
- RNASEH2C: green, (biallelic; Aicardi-Goutieres syndrome)
- ROR2: green, (monoallelic; Brachydactyly, type B1; Robinow syndrome)
- RPGR: green, (x-linked; Retinitis pigmentosa)
- RPGRIP1L: green, (biallelic; Meckel syndrome; Joubert syndrome)
- RPL11: green, (monoallelic; Diamond-Blackfan anemia)
- RPL35A: red, (monoallelic; Diamond-Blackfan anemia)
- RPL5: green, (monoallelic; Diamond-Blackfan anemia)
- RPS10: red, (monoallelic; Diamond-Blackfan anemia)
- RPS15: green, (monoallelic; Diamond-Blackfan anemia)
- RPS17: green, (monoallelic; Diamond-Blackfan anemia)
- RPS19: green, (monoallelic; Diamond-Blackfan anemia)
- RPS24: green, (monoallelic; Diamond-Blackfan anemia)
- RPS26 (ribosomal protein S26): green, (monoallelic; Diamond-Blackfan anemia)
- RPS6KA3: green, (x-linked; Coffin-Lowry syndrome)
- RPS7: red, (monoallelic; Diamond-Blackfan anemia)
- RRM2B: green, (biallelic; Mitochondrial DNA depletion syndrome)
- RS1: green, (x-linked; Retinoschisis, X linked)
- RSPH4A: green, (biallelic; Ciliary dyskinesia, primary)
- RSPH9: green, (biallelic; Ciliary dyskinesia, primary)
- RUNX2: green, (monoallelic; Cleidocranial dysostosis)
- RYR1: green, (both monoallelic and biallelic; Malignant hyperthermia, multiminicore disease MIM#180901)
- RYR2: green, (monoallelic; Ventricular tachycardia, catecholaminergic polymorphic; Arrhythmogenic right ventricular dysplasia 2)
- SACS: green, (biallelic; Spastic ataxia Charlevoix-Saguenay type)
- SALL1: green, (monoallelic; Townes-Brocks syndrome)
- SAMHD1: green, (biallelic; Aicardi-Goutieres syndrome)
- SBDS: green, (biallelic; Shwachman-Bodian-Diamond syndrome)
- SC5D (sterol-C5-desaturase): red, (biallelic; Lathosterolosis)
- SCN11A: green, (monoallelic; Episodic pain syndrome)
- SCN1A: green, (biallelic; Dravet syndrome)
- SCN1B: red, (monoallelic; Brugada syndrome)
- SCN2B: red, (monoallelic; Atrial fibrillation)
- SCN3B: red, (monoallelic; Brugada syndrome)
- SCN4A: red, (monoallelic; Hyperkalemic periodic paralysis, type 2; Hypokalemic periodic paralysis, type 2)
- SCN4B: red, (monoallelic; Long QT syndrome)
- SCN5A: amber, (monoallelic; Brugada syndrome; Long QT syndrome)
- SCNN1A: green, (biallelic; Pseudohypoaldosteronism)
- SCNN1B: green, (biallelic; Pseudohypoaldosteronism, type I MIM# 264350)
- SCNN1G: red, (biallelic; Pseudohypoaldosteronism)
- SCO1: red, (biallelic; Hepatic failure, early onset, and neurologic disorder)
- SCO2: green, (biallelic; Cardioencephalomyopathy, fatal infantile, due to cytochrome c oxidase deficiency)
- SCP2: red, (biallelic; Leukoencephalopathy - dystonia - motor neuropathy)
- SDHAF2: amber, (monoallelic; Hereditary Paraganglioma-Pheochromocytoma Syndromes)
- SDHB: amber, (monoallelic; Hereditary Paraganglioma-Pheochromocytoma Syndromes)
- SDHC: amber, (monoallelic; Hereditary Paraganglioma-Pheochromocytoma Syndromes)
- SDHD: green, (monoallelic; Hereditary Paraganglioma-Pheochromocytoma Syndromes)
- SEC63: red, (monoallelic; Polycystic liver disease)
- SELENON: green, (biallelic; Myopathy, congenital, with fiber-type disproportion; Muscular dystrophy, rigid spine)
- SEMA3A (semaphorin 3A): red, (monoallelic; Kallmann syndrome 1)
- SEPTIN9: green, (monoallelic; Amyotrophy, hereditary neuralgic)
- SERPINA1: green, (biallelic; Antitrypsin alpha 1 deficiency; Emphysema due to AAT deficiency, OMIM #107400)
- SERPINB6 (serpin family B member 6): red, (biallelic; Deafness, autosomal recessive)
- SERPINC1: red, (monoallelic; Thrombophilia due to antithrombin III deficiency)
- SERPIND1 (serpin family D member 1): red, (monoallelic; Heparin cofactor 2 deficiency)
- SETBP1: green, (monoallelic; Schinzel-Giedion syndrome)
- SETX: green, (biallelic; Ataxia-ocular apraxia 2)
- SFTPA2: red, (monoallelic; Pulmonary fibrosis, idiopathic)
- SFTPB (surfactant protein B): green, (biallelic; Surfactant metabolism dysfunction, pulmonary)
- SFTPC: green, (monoallelic; Surfactant metabolism dysfunction, pulmonary, 2 MIM# 178620; Interstitial lung disease)
- SGCA: green, (biallelic; Muscular dystrophy, limb-girdle, type 2D)
- SGCB: green, (biallelic; Muscular dystrophy, limb-girdle, type 2E)
- SGCD: green, (biallelic; Muscular dystrophy, limb-girdle, autosomal recessive 6, MIM# 601287)
- SGCG: green, (biallelic; Muscular dystrophy, limb-girdle, type 2C)
- SGSH: green, (biallelic; Mucopolysaccharidisis type IIIA (Sanfilippo A))
- SH2D1A: green, (x-linked; Lymphoproliferative syndrome)
- SH3BP2: red, (monoallelic; Cherubism)
- SH3TC2 (SH3 domain and tetratricopeptide repeats 2): green, (biallelic; Charcot-Marie-Tooth disease)
- SHANK3: green, (monoallelic; Phelan-McDermid syndrome, MIM# 606232; MONDO:0011652) PMID:30842224 PMID:16284256
- SHH: green, (monoallelic; Holoprosencephaly-3)
- SHOC2: red, (monoallelic; Noonan-like syndrome with loose anagen hair)
- SIL1: green, (biallelic; Marinesco-Sjogren syndrome)
- SIX1: green, (monoallelic; Branchiootorenal syndrome)
- SIX2: red, (monoallelic; Renal hypodysplasia)
- SIX3: green, (monoallelic; Holoprosencephaly-2)
- SIX5: red, (monoallelic; Branchiootorenal syndrome)
- SKI: green, (monoallelic; Shprintzen-Goldberg syndrome)
- SKIC3: green, (biallelic; Trichohepatoenteric syndrome)
- SLC11A2: red, (biallelic; Anemia, hypochromic microcytic)
- SLC12A1: green, (biallelic; Bartter syndrome)
- SLC12A3: green, (biallelic; Gitelman syndrome)
- SLC12A5: red, (monoallelic; Febrile seizures)
- SLC12A6: green, (biallelic; Agenesis of the corpus callosum with peripheral neuropathy)
- SLC16A1: red, (monoallelic; Monocarboxylate transporter 1 deficiency)
- SLC16A12: red, (monoallelic; Cataract, juvenile with microcornea and renal glucosuria)
- SLC16A2: green, (x-linked; Allan-Herndon-Dudley syndrome)
- SLC17A5: green, (biallelic; Sialic acid storage disorder, infantile)
- SLC19A2: green, (biallelic; Thiamine-responsive megaloblastic anemia syndrome)
- SLC19A3: green, (biallelic; Basal ganglia disease, biotin-responsive)
- SLC22A5: green, (biallelic; Carnitine deficiency, systemic primary)
- SLC25A12: red, (biallelic; Hypomyelination, global cerebral)
- SLC25A13: green, (biallelic; Citrullinemia)
- SLC25A15 (solute carrier family 25 member 15): green, (biallelic; Hyperornithinemia-hyperammonemia-homocitrullinemia syndrome)
- SLC25A20: green, (biallelic; Carnitine-acylcarnitine translocase deficiency)
- SLC25A22 (solute carrier family 25 member 22): red, (biallelic; Early myoclonic encephalopathy)
- SLC25A38: green, (biallelic; Anemia, sideroblastic, pyridoxine-refractory, autosomal recessive)
- SLC25A4: green, (monoallelic; Progressive external ophthalmoplegia)
- SLC26A2: green, (biallelic; Achondrogenesis 1B)
- SLC26A3: green, (biallelic; Chloride diarrhea, congenital, Finnish type)
- SLC26A4: green, (biallelic; Pendred syndrome)
- SLC27A4: green, (biallelic; Ichthyosis prematurity syndrome)
- SLC27A5: red, (biallelic; Bile acid amidation defect)
- SLC2A1: green, (monoallelic; GLUT1 deficiency syndrome 1)
- SLC2A10: green, (biallelic; Arterial tortuosity syndrome)
- SLC33A1: red, (monoallelic; Congenital cataracts, hearing loss and low serum copper and ceruloplasmin; Spastic paraplegia, autosomal dominant)
- SLC34A2: green, (biallelic; Pulmonary alveolar microlithiasis)
- SLC34A3: green, (biallelic; Hypophosphatemic rickets with hypercalciuria)
- SLC35A1: red, (biallelic; CDG syndrome type IIf)
- SLC35A2: red, (x-linked; Early-onset epileptic encephalopathy)
- SLC35C1: red, (biallelic; Congenital disorder of glycosylation 2c)
- SLC35D1 (solute carrier family 35 member D1): green, (biallelic; Schneckenbecken dysplasia)
- SLC37A4: green, (biallelic; Glycogen storage disease Ib)
- SLC39A4: green, (biallelic; Acrodermatitis enteropathica)
- SLC3A1: green, (biallelic; Cystinuria)
- SLC41A1: red, (biallelic; Nephronophthisis-like nephropathy 2, MIM# 619468) PMID:23661805
- SLC45A2: green, (biallelic; Oculocutaneous albinism, type IV)
- SLC46A1: green, (biallelic; Folate malabsorption, hereditary)
- SLC4A1: green, (monoallelic; Spherocytosis)
- SLC4A10: red, (monoallelic; Epilepsy & mental retardation)
- SLC4A11 (solute carrier family 4 member 11): green, (biallelic; Corneal endothelial dystrophy)
- SLC4A4: red, (biallelic; Renal tubular acidosis, proximal, with ocular abnormalities)
- SLC5A2: green, (biallelic; Renal glucosuria)
- SLC5A5: green, (biallelic; Thyroid dyshormonogenesis 1)
- SLC6A19: green, (biallelic; Hartnup disorder, MIM # 234500)
- SLC6A2: red, (monoallelic; Orthostatic intolerance)
- SLC6A5: green, (biallelic; Hyperekplexia 3)
- SLC6A8: green, (x-linked; Creatine deficiency syndrome, X-linked)
- SLC7A7: green, (biallelic; Lysinuric protein intolerance)
- SLC7A9: green, (biallelic; Cystinuria)
- SLC9A6 (solute carrier family 9 member A6): green, (x-linked; Christianson syndrome)
- SLCO1B1: red, (biallelic; Hyperbilirubinemia, Rotor type, digenic)
- SLCO1B3: red, (biallelic; Hyperbilirubinemia, Rotor type, digenic)
- SLCO2A1: green, (both monoallelic and biallelic; Hypertrophic osteoarthropathy, primary, autosomal dominant, MIM# 167100; Hypertrophic osteoarthropathy, primary, autosomal recessive 2, MIM# 614441) PMID:23509104 PMID:27134495
- SMAD1: red, (monoallelic; Pulmonary arterial hypertension)
- SMAD3: green, (monoallelic; Loeys-Dietz syndrome)
- SMAD4: green, (monoallelic; Juvenile polyposis syndrome)
- SMAD6: red, (monoallelic; Cardiovascular malformation, congenital)
- SMAD9: red, (monoallelic; Pulmonary arterial hypertension)
- SMARCAL1: green, (biallelic; Schimke immunoosseous dysplasia)
- SMC1A: green, (monoallelic; Cornelia de Lange syndrome)
- SMN1: green, (biallelic; Spinal muscular atrophy)
- SMO: red, (monoallelic; Medulloblastoma)
- SMPD1: green, (biallelic; Niemann-Pick disease, type A; Niemann-Pick disease, type B)
- SMPX: green, (x-linked; Deafness, X-linked)
- SNAP29: red, (biallelic; Cerebral dysgenesis, neuropathy, ichthyosis, and palmoplantar keratoderma syndrome)
- SNTA1: red, (monoallelic; Long QT syndrome)
- SOD1: red, (monoallelic; Amyotrophic lateral sclerosis)
- SOX10: green, (monoallelic; Shah-Waardenburg syndrome)
- SOX18: red, (monoallelic; Hypotrichosis-lymphedema-telangiectasia syndrome)
- SOX9: green, (monoallelic; Campomelic dysplasia)
- SP110: green, (biallelic; Hepatic venoocclusive disease with immunodeficiency)
- SP7: red, (monoallelic; Osteogenesis imperfecta, type XII)
- SPEG: green, (biallelic; Centronuclear myopathy 5, MIM# 615959) PMID:25087613 PMID:31625632
- SPINK5: green, (biallelic; Netherton syndrome 1; Netherton syndrome)
- SPR: green, (biallelic; Sepiapterin reductase deficiency)
- SPRED1: green, (monoallelic; Legius syndrome)
- SPTA1: green, (monoallelic; Elliptocytosis)
- SPTB (spectrin beta, erythrocytic): green, (monoallelic; Spherocytosis)
- SPTLC1: green, (monoallelic; Neuropathy, hereditary sensory and autonomic, type IA)
- SPTLC2: red, (monoallelic; Neuropathy, hereditary sensory and autonomic, type IC)
- SRCAP (Snf2 related CREBBP activator protein): green, (monoallelic; Floating-Harbor syndrome)
- ST14 (ST14 transmembrane serine protease matriptase): red, (biallelic; Ichthyosis hypotrichosis syndrome)
- ST3GAL5: red, (biallelic; Amish infantile epilepsy syndrome)
- STAC3: green, (biallelic; Myopathy, congenital, Baily-Bloch, MIM# 255995) PMID:23736855 PMID:28411587
- STAR: green, (biallelic; Congenital lipoid adrenal hyperplasia,)
- STAT3: green, (monoallelic; Hyper-IgE recurrent infection syndrome)
- STK11: green, (monoallelic; Peutz-Jeghers syndrome)
- STRA6: green, (biallelic; Microphthalmia, syndromic)
- STRC (stereocilin): green, (biallelic; Deafness, autosomal recessive)
- STS: green, (x-linked; Ichthyosis, X-linked)
- STX11: green, (biallelic; Hemophagocytic lymphohistiocytosis, familial, 4)
- STXBP1: green, (monoallelic; Epileptic encephalopathy, early infantile)
- STXBP2: green, (biallelic; Hemophagocytic lymphohistiocytosis)
- SUCLA2 (succinate-CoA ligase ADP-forming subunit beta): green, (biallelic; Mitochondrial DNA depletion syndrome 5 (encephalomyopathic with methylmalonic aciduria))
- SUCLG1: green, (biallelic; Mitochondrial DNA depletion syndrome 9 (encephalomyopathic type with methylmalonic aciduria))
- SUOX: green, (biallelic; Sulphite oxidase deficiency)
- SURF1: green, (biallelic; Leigh syndrome, due to COX deficiency)
- SYNE4: red, (biallelic; Hearing loss)
- SYT14: red, (biallelic; Spinocerebellar ataxia, autosomal recessive 11)
- TAB2: red, (monoallelic; Congenital heart disease, nonsyndromic)
- TAFAZZIN: green, (x-linked; Barth syndrome)
- TARDBP: red, (monoallelic; Amyotrophic lateral sclerosis type 10)
- TAT: green, (biallelic; Tyrosinemia, type II)
- TBC1D24: green, (biallelic; Deafness, onychodystrophy, osteodystrophy, mental retardation, and seizures syndrome)
- TBCE: red, (biallelic; Hypoparathyroidism retardation dysmorphism syndrome)
- TBX1: green, (monoallelic; DiGeorge syndrome)
- TBX20: red, (monoallelic; Congenital heart disease)
- TBX5: green, (monoallelic; Holt-Oram syndrome)
- TCAP: red, (biallelic; Cardiomyopathy, dilated; Muscular dystrophy, limb-girdle, type 2G)
- TCIRG1 (T cell immune regulator 1, ATPase H+ transporting V0 subunit a3): green, (biallelic; Osteopetrosis, infantile malignant)
- TCOF1: green, (monoallelic; Treacher Collins syndrome 1)
- TCTN1: red, (biallelic; Joubert syndrome)
- TCTN3: red, (biallelic; Joubert syndrome)
- TECTA: green, (biallelic; Deafness)
- TERC: amber, (monoallelic; Dyskeratosis congenita)
- TERT: amber, (monoallelic; Dyskeratosis congenita)
- TFAP2A: green, (monoallelic; Branchiooculofacial syndrome)
- TFAP2B: green, (monoallelic; Char syndrome)
- TFG: green, (biallelic; Hereditary motor and sensory neuropathy)
- TFR2: red, (biallelic; Hemochromatosis type 3)
- TG: green, (biallelic; Thyroid dyshormonogenesis 3)
- TGFB1: red, (monoallelic; Camurati-Engelmann disease)
- TGFB3: red, (monoallelic; Arrhythmogenic right ventricular dysplasia)
- TGFBR1: green, (monoallelic; Loeys-Dietz syndrome)
- TGFBR2: green, (monoallelic; Loeys-Dietz syndrome)
- TGIF1: red, (monoallelic; Holoprosencephaly-4)
- TGM1: green, (biallelic; Ichthyosis, congenital, autosomal recessive)
- TGM5: green, (biallelic; Peeling skin syndrome, acral type)
- TH: green, (biallelic; Tyrosine hydroxylase deficiency)
- THBD: red, (monoallelic; Haemolytic uraemic syndrome)
- THBS1: red, (monoallelic; Pulmonary hypertension)
- THRA: green, (monoallelic; Hypothyroidism, congenital, nongoitrous, 6)
- THRB: green, (monoallelic; Thyroid hormone resistance)
- TIMM8A: green, (x-linked; Mohr-Tranebjaerg syndrome)
- TINF2: amber, (monoallelic; Dyskeratosis congenita)
- TJP2: red, (biallelic; Hypercholanemia, familial)
- TK2: green, (biallelic; Mitochondrial DNA depletion syndrome)
- TMC1: green, (biallelic; Deafness)
- TMC8: red, (biallelic; Epidermodysplasia verruciformi)
- TMEM216: red, (biallelic; Meckel syndrome; Joubert syndrome)
- TMEM237: red, (biallelic; Joubert syndrome)
- TMEM43: green, (monoallelic; Arrhythmogenic right ventricular dysplasia 5)
- TMEM67: green, (biallelic; Meckel syndrome; Joubert syndrome)
- TMIE: green, (biallelic; Deafness, autosomal recessive)
- TMPO: red, (monoallelic; Cardiomyopathy, dilated)
- TMPRSS3: green, (biallelic; Deafness, autosomal recessive)
- TNFRSF11B: green, (biallelic; Paget disease)
- TNFSF11: green, (biallelic; Osteopetrosis, autosomal recessive 2)
- TNNC1: amber, (monoallelic; Cardiomyopathy, dilated)
- TNNI2 (troponin I2, fast skeletal type): green, (monoallelic; Distal arthrogryposis syndrome 2b)
- TNNI3: amber, (monoallelic; Familial hypertrophic cardiomyopathy; Cardiomyopathy, dilated)
- TNNT1: green, (biallelic; Nemaline myopathy, Amish type)
- TNNT2: amber, (monoallelic; Familial hypertrophic cardiomyopathy; Cardiomyopathy, dilated)
- TNNT3: green, (monoallelic; Arthyrgryposis, distal)
- TNXB: red, (biallelic; Ehlers-Danlos syndrome due to tenascin X deficiency)
- TP53: green, (monoallelic; Li-Fraumeni syndrome)
- TPM1 (tropomyosin 1): amber, (monoallelic; Cardiomyopathy, hypertrophic)
- TPM2: green, (monoallelic; Nemaline myopathy; Arthrogryposis multiplex congenita, distal)
- TPM3: green, (monoallelic; Nemaline myopathy; Congenital fiber-type disproportion myopathy)
- TPO: green, (biallelic; Thyroid dyshormonogenesis 2A)
- TPP1: green, (biallelic; Neuronal ceroid lipofuscinosis)
- TPRN: red, (biallelic; Deafness, autosomal recessive)
- TRAPPC2: green, (x-linked; Spondyloepiphyseal dysplasia tarda)
- TRDN: red, (biallelic; Catecholaminergic polymorphic ventricular tachycardia)
- TREX1: green, (biallelic; Aicardi-Goutieres syndrome 1)
- TRH: red, (biallelic; Thyrotropin-releasing hormone deficiency)
- TRHR: red, (biallelic; Thyrotropin-releasing hormone resistance, generalized)
- TRIM32: green, (biallelic; Muscular dystrophy, limb-girdle, type 2H)
- TRIM37: green, (biallelic; Mulibrey nanism syndrome)
- TRIOBP (TRIO and F-actin binding protein): green, (biallelic; Deafness, autosomal recessive)
- TRIP11: red, (biallelic; Achondrogenesis type 1A)
- TRMU (tRNA mitochondrial 2-thiouridylase): green, (biallelic; Liver failure, transient infantile)
- TRPM2: red, (monoallelic; ALS and Parkinson's disease)
- TRPM4: green, (monoallelic; Cardiac conduction disease)
- TSC1: green, (monoallelic; Tuberous sclerosis 1)
- TSC2: green, (monoallelic; Tuberous sclerosis 2)
- TSEN54: green, (biallelic; Pontocerebellar hypoplasia type 4)
- TSFM (Ts translation elongation factor, mitochondrial): red, (biallelic; Combined oxidative phosphorylation deficiency)
- TSHB: green, (biallelic; Hypothryoidism, congenital, nongoitrous 4)
- TSHR: green, (biallelic; Hypothyroidism)
- TSPEAR: red, (biallelic; Sensorineural deafness)
- TSPYL1: red, (biallelic; Sudden infant death with dysgenesis of the testes syndrome)
- TTC21B: green, (biallelic; Nephronophthisis 12, MIM# 613820; Short-rib thoracic dysplasia 4 with or without polydactyly, MIM# 613819) PMID:21258341 PMID:25492405
- TTC7A: green, (biallelic; Immunodeficiency, combined, with intestinal atresias)
- TTN (titin): amber, (monoallelic; Centronuclear myopathy; Cardiomyopathy, dilated)
- TTPA: green, (biallelic; Ataxia with isolated vitamin E deficiency)
- TTR: green, (monoallelic; Amyloidosis, hereditary, transthyretin-related)
- TUBA8: red, (biallelic; Polymicrogyria with optic nerve hypoplasia)
- TWIST1: green, (monoallelic; Saethre-Chotzen syndrome)
- TWNK: green, (biallelic; Spinocerebellar ataxia infantile-onset)
- TYMP (thymidine phosphorylase): green, (biallelic; Mitochondrial DNA depletion syndrome)
- TYR (tyrosinase): green, (biallelic; Albinism, oculocutaneous 1)
- UBA1: red, (x-linked; Spinal muscular atrophy, X-linked infantile)
- UBR1: green, (biallelic; Johanson-Blizzard syndrome)
- UCP2: red, (monoallelic; Hyperinsulinism)
- UGT1A1 (UDP glucuronosyltransferase family 1 member A1): green, (biallelic; Crigler-Najjar syndrome)
- UGT1A4: red, (biallelic; Crigler-Najjar syndrome)
- UGT1A5: red, (biallelic; UDP glucuronosyltransferase deficiency)
- UMOD: green, (monoallelic; Nephropathy)
- UNC13D: green, (biallelic; Hemophagocytic lymphohistiocytosis, familial, 3)
- UQCRB: red, (biallelic; Mitochondrial complex III deficiency)
- UQCRQ: red, (biallelic; Mitochondrial complex III deficiency)
- UROD (uroporphyrinogen decarboxylase): green, (biallelic; Porphyria, hepatoerythropoietic)
- UROS: green, (biallelic; Porphyria, congenital erythropoietic)
- USH1C: green, (biallelic; Usher syndrome 1)
- USH1G: green, (biallelic; Usher syndrome 1)
- USH2A: green, (biallelic; Usher syndrome 2)
- UTP4: red, (biallelic; North American Indian childhood cirrhosis)
- VAMP1: red, (monoallelic; Spastic ataxia)
- VCAN: green, (monoallelic; Wagner syndrome)
- VCL: amber, (monoallelic; Cardiomyopathy, dilated)
- VCP: green, (monoallelic; Inclusion body myopathy with early-onset paget disease and frontotemporal dementia)
- VDR: green, (biallelic; Vitamin D-dependent rickets)
- VHL: green, (monoallelic; von Hippel-Lindau syndrome)
- VIPAS39: green, (biallelic; Arthrogryposis, renal dysfunction and cholestasis)
- VLDLR: green, (biallelic; Cerebellar hypoplasia and mental retardation with or without quadrupedal locomotion 1)
- VPS13A: green, (biallelic; Choreoacanthocytosis)
- VPS13B: green, (biallelic; Cohen syndrome)
- VPS33B: green, (biallelic; Arthrogryposis renal dysfunction cholestasis syndrome)
- VPS53: red, (biallelic; Progressive cerebello-cerebral atrophy)
- VSX1: red, (monoallelic; Keratoconus)
- VWF: amber, (monoallelic; von Willebrand disease)
- WAS: green, (x-linked; Wiskott-Aldrich syndrome)
- WDR19: red, (biallelic; Nephronophthisis)
- WDR35: red, (biallelic; Cranioectodermal dysplasia)
- WDR36: red, (monoallelic; Glaucoma)
- WDR62: green, (biallelic; Microcephaly 2, primary, autosomal recessive, with or without cortical malformations)
- WFS1: green, (biallelic; Wolfram syndrome)
- WHRN: green, (biallelic; Usher syndrome, type 2D, MIM# 611383; Deafness, autosomal recessive 31, MIM# 607084) PMID:17171570 PMID:21738389
- WNK1: red, (biallelic; Neuropathy, hereditary sensory and autonomic, type I)
- WNT3: red, (biallelic; Tetra-amelia, autosomal recessive)
- WNT5A: red, (monoallelic; Robinow syndrome)
- WNT7A: red, (biallelic; Ulna and fibula absence of with severe limb deficiency)
- WRAP53 (WD repeat containing antisense to TP53): green, (biallelic; Dyskeratosis congenita, autosomal recessive 3, MIM# 613988) PMID:21205863 PMID:32303682
- WRN: green, (biallelic; Werner syndrome)
- WT1: amber, (monoallelic; Frasier syndrome; Denys-Drash syndrome)
- XPA: green, (biallelic; Xeroderma pigmentosum)
- XPC: green, (biallelic; Xeroderma pigmentosum)
- YARS2: red, (biallelic; Myopathy, lactic acidosis, and sideroblastic anemia)
- ZAP70: green, (biallelic; ZAP70-related severe combined immunodeficiency)
- ZEB2: green, (monoallelic; Mowat-Wilson syndrome)
- ZFPM2: red, (monoallelic; Tetralogy of Fallot)
- ZIC2: green, (monoallelic; Holoprosencephaly-5)
- ZIC3 (Zic family zinc finger 3): green, (x-linked; Heterotaxy)
- ZMPSTE24: green, (biallelic; Restrictive dermopathy)
- ZNF252P: red, (monoallelic; Hypothyroidism)
- ZNF469: green, (biallelic; Brittle cornea syndrome)
- ZNF674: red, (x-linked; Mental retardation)

Parent terms: is a Screening
